# ST3GAL5

Organism: Homo sapiens
Source: miEAA, miRTarBase mature

microRNAs (18):
- hsa-miR-6499-3p
- hsa-miR-30c-5p
- hsa-miR-4789-5p
- hsa-miR-3944-5p
- hsa-miR-374a-5p
- hsa-miR-143-5p
- hsa-miR-7-5p
- hsa-miR-335-5p
- hsa-miR-186-5p
- hsa-miR-524-5p
- hsa-miR-6806-5p
- hsa-miR-30a-5p
- hsa-miR-298
- hsa-miR-30d-5p
- hsa-miR-4468
- hsa-miR-30b-5p
- hsa-miR-30e-5p
- hsa-miR-520d-5p
